Organism: Homo sapiens
Source: miEAA, NPInter mature

microRNAs (4):
hsa-miR-7153-5p hsa-miR-1298-5p hsa-miR-146b-5p hsa-miR-146a-3p

microRNA set: MTCP1
